Organism: Homo sapiens
Source: Human Protein Atlas

Genes (523):
- A3GALT2 (alpha 1,3-galactosyltransferase 2): (cell type enhanced, 13.9 nCPM)
- ABCC12: (cell type enhanced, 2.1 nCPM)
- ABRAXAS1: (cell type enhanced, 113.0 nCPM)
- ACSBG1: (cell type enhanced, 74.0 nCPM)
- ACTR5: (cell type enhanced, 24.0 nCPM)
- ADAD2: (cell type enhanced, 21.8 nCPM)
- ALPG: (cell type enhanced, 1.1 nCPM)
- ANGPTL6: (cell type enhanced, 6.2 nCPM)
- ANHX: (group enriched, 33.5 nCPM)
- ANKRD20A1: (cell type enhanced, 13.8 nCPM)
- ANKRD62: (cell type enhanced, 18.5 nCPM)
- AP3M2: (cell type enhanced, 82.0 nCPM)
- ARHGAP19: (cell type enhanced, 1.4 nCPM)
- ARHGEF33 (Rho guanine nucleotide exchange factor 33): (cell type enhanced, 30.2 nCPM)
- ASB9: (cell type enhanced, 139.9 nCPM)
- ASF1B: (cell type enhanced, 1.5 nCPM)
- ASPM: (cell type enhanced, 82.1 nCPM)
- ASZ1: (cell type enhanced, 19.1 nCPM)
- AUNIP: (cell type enhanced, 38.8 nCPM)
- AURKA: (cell type enhanced, 49.5 nCPM)
- AURKC: (cell type enhanced, 19.7 nCPM)
- BANF1: (cell type enhanced, 294.2 nCPM)
- BARHL2: (cell type enhanced, 3.7 nCPM)
- BEND4: (cell type enhanced, 48.2 nCPM)
- BIRC5: (cell type enhanced, 100.9 nCPM)
- BOP1: (cell type enhanced, 58.6 nCPM)
- BRCA2: (cell type enhanced, 107.6 nCPM)
- BRME1: (cell type enhanced, 3.3 nCPM)
- BSCL2: (cell type enhanced, 3.6 nCPM)
- BUB1: (cell type enhanced, 43.6 nCPM)
- BUB1B: (cell type enhanced, 23.8 nCPM)
- BUD23: (cell type enhanced, 619.6 nCPM)
- C5orf47: (cell type enhanced, 102.2 nCPM)
- CALN1: (cell type enhanced, 455.0 nCPM)
- CARD18: (cell type enhanced, 63.6 nCPM)
- CBX1: (cell type enhanced, 245.3 nCPM)
- CBX2: (cell type enhanced, 20.2 nCPM)
- CBX8: (cell type enhanced, 17.2 nCPM)
- CCDC137: (cell type enhanced, 107.6 nCPM)
- CCDC150: (cell type enhanced, 29.7 nCPM)
- CCDC152: (cell type enhanced, 38.2 nCPM)
- CCDC177: (cell type enhanced, 1.4 nCPM)
- CCDC34: (cell type enhanced, 271.9 nCPM)
- CCDC73: (cell type enhanced, 134.3 nCPM)
- CCDC92B: (cell type enhanced, 18.1 nCPM)
- CCNA2: (cell type enhanced, 37.5 nCPM)
- CDC25A: (cell type enhanced, 20.8 nCPM)
- CDC45: (cell type enhanced, 56.9 nCPM)
- CDC6: (cell type enhanced, 30.2 nCPM)
- CDCA2: (cell type enhanced, 52.2 nCPM)
- CDCA4: (cell type enhanced, 90.0 nCPM)
- CDCA5: (cell type enhanced, 48.2 nCPM)
- CDCA8: (cell type enhanced, 56.0 nCPM)
- CDK1: (cell type enhanced, 65.2 nCPM)
- CDK11B: (cell type enhanced, 216.0 nCPM)
- CDT1: (cell type enhanced, 63.0 nCPM)
- CENPA: (cell type enhanced, 50.3 nCPM)
- CENPE: (cell type enhanced, 79.6 nCPM)
- CENPF: (cell type enhanced, 189.9 nCPM)
- CENPH: (cell type enhanced, 222.3 nCPM)
- CENPK: (cell type enhanced, 110.5 nCPM)
- CENPO: (cell type enhanced, 30.3 nCPM)
- CENPQ: (cell type enhanced, 58.1 nCPM)
- CENPU: (cell type enhanced, 173.2 nCPM)
- CENPV: (cell type enhanced, 123.5 nCPM)
- CEP19: (cell type enhanced, 50.7 nCPM)
- CEP55: (cell type enhanced, 22.6 nCPM)
- CFAP74: (cell type enhanced, 26.5 nCPM)
- CHAF1A (chromatin assembly factor 1 subunit A): (cell type enhanced, 135.0 nCPM)
- CHCHD4: (cell type enhanced, 46.5 nCPM)
- CHEK1: (cell type enhanced, 65.4 nCPM)
- CHRNA5: (cell type enhanced, 64.6 nCPM)
- CHTF18 (chromosome transmission fidelity factor 18): (cell type enhanced, 25.0 nCPM)
- CKAP2L: (cell type enhanced, 43.9 nCPM)
- CKS2: (cell type enhanced, 609.6 nCPM)
- CLRN2: (group enriched, 1.2 nCPM)
- CLSPN: (cell type enhanced, 176.0 nCPM)
- COL26A1: (cell type enhanced, 50.1 nCPM)
- COX7B2: (cell type enhanced, 70.3 nCPM)
- COX8C: (cell type enhanced, 50.2 nCPM)
- CPLX1: (cell type enhanced, 37.7 nCPM)
- CPNE7: (cell type enhanced, 34.7 nCPM)
- CSAG1: (cell type enhanced, 11.2 nCPM)
- CT45A1: (group enriched, 6.6 nCPM)
- CT45A10: (group enriched, 62.0 nCPM)
- CT45A3: (cell type enhanced, 1.1 nCPM)
- CT45A5: (cell type enhanced, 1.1 nCPM)
- CT55: (group enriched, 7.8 nCPM)
- CTAG2: (cell type enhanced, 88.6 nCPM)
- CTCFL: (cell type enhanced, 171.1 nCPM)
- CTU2 (cytosolic thiouridylase subunit 2): (cell type enhanced, 29.2 nCPM)
- CXorf49C (chromosome X open reading frame 49C): (group enriched, 6.2 nCPM)
- CXorf58: (cell type enhanced, 10.8 nCPM)
- CYB5R5: (cell type enhanced, 2.5 nCPM)
- DAZ1 (deleted in azoospermia 1): (cell type enhanced, 2.2 nCPM)
- DAZL: (cell type enhanced, 149.8 nCPM)
- DCAF12L1: (cell type enhanced, 23.3 nCPM)
- DCAF4: (cell type enhanced, 40.7 nCPM)
- DCAF4L1: (group enriched, 99.2 nCPM)
- DCAF4L2: (group enriched, 81.2 nCPM)
- DCAF8L1: (group enriched, 6.0 nCPM)
- DDIAS: (cell type enhanced, 30.9 nCPM)
- DDX4: (cell type enhanced, 129.4 nCPM)
- DDX43: (cell type enhanced, 47.4 nCPM)
- DLGAP5: (cell type enhanced, 39.3 nCPM)
- DLL3: (cell type enhanced, 46.4 nCPM)
- DMBX1: (cell type enhanced, 4.6 nCPM)
- DMRT1: (cell type enhanced, 331.1 nCPM)
- DMRT3: (cell type enhanced, 7.4 nCPM)
- DMRTB1: (cell type enhanced, 221.2 nCPM)
- DNA2 (DNA replication helicase/nuclease 2): (cell type enhanced, 44.6 nCPM)
- DNAH8: (cell type enhanced, 36.3 nCPM)
- DNAJC5G: (cell type enhanced, 37.7 nCPM)
- DND1: (cell type enhanced, 25.4 nCPM)
- DPEP3: (group enriched, 313.9 nCPM)
- DPH2: (cell type enhanced, 38.9 nCPM)
- DSCC1: (cell type enhanced, 33.5 nCPM)
- DSN1: (cell type enhanced, 81.1 nCPM)
- DTD1: (cell type enhanced, 138.8 nCPM)
- DTL: (cell type enhanced, 54.5 nCPM)
- DYNC2I2: (cell type enhanced, 165.9 nCPM)
- DYNLT2B: (group enriched, 115.9 nCPM)
- E2F1: (cell type enhanced, 38.2 nCPM)
- EGFL7: (cell type enhanced, 191.6 nCPM)
- EIF2S3B: (cell type enhanced, 7.1 nCPM)
- ELAVL2: (cell type enhanced, 186.6 nCPM)
- ELOVL3: (cell type enhanced, 2.3 nCPM)
- EME1: (cell type enhanced, 17.0 nCPM)
- EMG1: (cell type enhanced, 54.8 nCPM)
- ENSG00000271254: (cell type enhanced, 67.3 nCPM)
- ENSG00000285471: (cell type enhanced, 9.4 nCPM)
- ENSG00000290217: (group enriched, 19.7 nCPM)
- ERAS (ES cell expressed Ras): (cell type enhanced, 2.2 nCPM)
- ESCO2: (cell type enhanced, 77.7 nCPM)
- ESX1: (group enriched, 155.7 nCPM)
- ETV7 (ETS variant transcription factor 7): (cell type enhanced, 62.8 nCPM)
- EXO1 (exonuclease 1): (cell type enhanced, 24.6 nCPM)
- EXOSC5: (cell type enhanced, 64.6 nCPM)
- FAM178B: (cell type enhanced, 71.6 nCPM)
- FAM53A: (cell type enhanced, 15.3 nCPM)
- FAM9A: (group enriched, 31.1 nCPM)
- FAM9B: (cell type enhanced, 75.6 nCPM)
- FANCA: (cell type enhanced, 85.2 nCPM)
- FANCD2: (cell type enhanced, 59.3 nCPM)
- FANCG: (cell type enhanced, 13.2 nCPM)
- FANCI (FA complementation group I): (cell type enhanced, 102.5 nCPM)
- FBP2: (cell type enhanced, 15.1 nCPM)
- FEN1: (cell type enhanced, 1.2 nCPM)
- FIBCD1: (cell type enhanced, 17.5 nCPM)
- FKBP6: (group enriched, 33.5 nCPM)
- FMR1NB: (group enriched, 293.6 nCPM)
- FOXE1: (cell type enhanced, 3.6 nCPM)
- FOXE3: (cell type enhanced, 1.4 nCPM)
- FOXN4: (cell type enhanced, 10.7 nCPM)
- FOXR2: (group enriched, 5.7 nCPM)
- FOXRED2: (cell type enhanced, 33.7 nCPM)
- FSD1: (cell type enhanced, 21.3 nCPM)
- GABRD: (cell type enhanced, 18.5 nCPM)
- GAGE1: (group enriched, 151.8 nCPM)
- GAGE10: (cell type enhanced, 5.7 nCPM)
- GAGE12B: (cell type enhanced, 1.1 nCPM)
- GAGE12H: (group enriched, 5.7 nCPM)
- GAGE12J: (cell type enriched, 1.1 nCPM)
- GAGE2A: (group enriched, 498.9 nCPM)
- GCNA (germ cell nuclear acidic peptidase): (cell type enhanced, 84.6 nCPM)
- GDF6: (cell type enhanced, 2.7 nCPM)
- GDPD4: (cell type enhanced, 16.7 nCPM)
- GGH: (cell type enhanced, 176.0 nCPM)
- GINS1: (cell type enhanced, 52.3 nCPM)
- GINS2: (cell type enhanced, 118.0 nCPM)
- GJA3: (cell type enhanced, 2.6 nCPM)
- GJC1: (cell type enhanced, 48.6 nCPM)
- GLB1L3: (cell type enhanced, 20.8 nCPM)
- GML: (cell type enhanced, 8.1 nCPM)
- GMPR: (cell type enhanced, 547.6 nCPM)
- GPANK1: (cell type enhanced, 28.7 nCPM)
- GPC2: (cell type enhanced, 8.6 nCPM)
- GPX6: (cell type enhanced, 1.5 nCPM)
- GRIN3B: (cell type enhanced, 16.9 nCPM)
- GSC2: (group enriched, 2.0 nCPM)
- GTSE1: (cell type enhanced, 49.4 nCPM)
- H1-1: (cell type enhanced, 95.8 nCPM)
- H1-6: (cell type enhanced, 4.6 nCPM)
- H2AC1: (group enriched, 172.6 nCPM)
- H2BW1: (group enriched, 3.2 nCPM)
- H4C3: (cell type enhanced, 1788.2 nCPM)
- HAPSTR2: (cell type enhanced, 2.0 nCPM)
- HASPIN: (cell type enhanced, 3.8 nCPM)
- HAUS8: (cell type enhanced, 58.5 nCPM)
- HBQ1: (cell type enhanced, 49.1 nCPM)
- HDHD5: (cell type enhanced, 94.3 nCPM)
- HELLS: (cell type enhanced, 155.1 nCPM)
- HENMT1: (cell type enhanced, 71.6 nCPM)
- HERC5: (group enriched, 512.7 nCPM)
- HGH1: (cell type enhanced, 23.1 nCPM)
- HJURP: (cell type enhanced, 27.2 nCPM)
- HMMR: (cell type enhanced, 46.8 nCPM)
- HOXC13 (homeobox C13): (cell type enhanced, 2.1 nCPM)
- HOXC8: (cell type enhanced, 1.2 nCPM)
- HOXC9: (cell type enhanced, 4.1 nCPM)
- HROB: (cell type enhanced, 16.7 nCPM)
- HSF2BP: (cell type enhanced, 45.8 nCPM)
- HTR6: (cell type enhanced, 1.2 nCPM)
- HYAL4: (cell type enhanced, 14.3 nCPM)
- IER3IP1: (cell type enhanced, 22.5 nCPM)
- IGFL2: (cell type enhanced, 6.8 nCPM)
- KASH5: (cell type enhanced, 30.9 nCPM)
- KBTBD13: (cell type enhanced, 7.3 nCPM)
- KCNN1: (cell type enhanced, 10.6 nCPM)
- KCNS1: (cell type enhanced, 1.4 nCPM)
- KIF14: (cell type enhanced, 33.4 nCPM)
- KIF18B: (cell type enhanced, 22.8 nCPM)
- KIF20A: (cell type enhanced, 11.9 nCPM)
- KIF20B: (cell type enhanced, 136.5 nCPM)
- KIF23: (cell type enhanced, 34.8 nCPM)
- KIF24: (cell type enhanced, 41.2 nCPM)
- KIF26A: (cell type enhanced, 13.7 nCPM)
- KLHL35: (cell type enhanced, 46.5 nCPM)
- KLK15: (cell type enhanced, 6.9 nCPM)
- KNL1: (cell type enhanced, 203.3 nCPM)
- KNOP1: (cell type enhanced, 164.9 nCPM)
- KNTC1: (cell type enhanced, 78.4 nCPM)
- KPTN: (cell type enhanced, 23.4 nCPM)
- KREMEN2: (cell type enhanced, 8.2 nCPM)
- KRTAP20-4: (cell type enhanced, 2.0 nCPM)
- L1TD1: (cell type enhanced, 20.2 nCPM)
- LCE3A: (cell type enhanced, 1.1 nCPM)
- LCTL: (cell type enhanced, 2.7 nCPM)
- LIN7B: (cell type enhanced, 61.1 nCPM)
- LIN9: (cell type enhanced, 47.8 nCPM)
- LSM4: (cell type enhanced, 424.9 nCPM)
- LSM6: (cell type enhanced, 224.6 nCPM)
- LTV1: (cell type enhanced, 42.6 nCPM)
- LUZP4: (group enriched, 33.0 nCPM)
- LY6G5C: (cell type enhanced, 2.0 nCPM)
- LY6K: (cell type enhanced, 81.7 nCPM)
- LYRM9: (cell type enhanced, 3.4 nCPM)
- M1AP: (cell type enhanced, 59.2 nCPM)
- MAD2L1: (cell type enhanced, 86.8 nCPM)
- MAEL: (cell type enhanced, 132.8 nCPM)
- MAGEA1: (group enriched, 28.9 nCPM)
- MAGEA3: (group enriched, 42.8 nCPM)
- MAGEA4: (cell type enhanced, 223.0 nCPM)
- MAGEA6: (group enriched, 35.8 nCPM)
- MAGEB1: (group enriched, 9.6 nCPM)
- MAGEB10: (group enriched, 12.6 nCPM)
- MAGEB16: (group enriched, 4.8 nCPM)
- MAGEB2: (cell type enhanced, 53.5 nCPM)
- MAGEB3: (cell type enhanced, 6.3 nCPM)
- MAGEB6: (cell type enhanced, 9.6 nCPM)
- MAGEC1: (cell type enhanced, 4.4 nCPM)
- MAGEC2: (group enriched, 61.4 nCPM)
- MAGEC3: (cell type enhanced, 5.0 nCPM)
- MAP7D2 (MAP7 domain containing 2): (cell type enhanced, 208.4 nCPM)
- MAP7D3: (cell type enhanced, 128.0 nCPM)
- MATN4: (cell type enhanced, 5.4 nCPM)
- MCM10: (cell type enhanced, 16.4 nCPM)
- MCM2: (cell type enhanced, 37.8 nCPM)
- MCM5: (cell type enhanced, 91.9 nCPM)
- MEI1: (cell type enhanced, 125.8 nCPM)
- MEI4: (cell type enhanced, 36.6 nCPM)
- MEIOC: (cell type enhanced, 80.0 nCPM)
- MEIOSIN: (group enriched, 35.2 nCPM)
- MELK: (cell type enhanced, 64.9 nCPM)
- METTL1: (cell type enhanced, 11.1 nCPM)
- MIS18A: (cell type enhanced, 97.2 nCPM)
- MORC1: (cell type enhanced, 76.8 nCPM)
- MOV10L1: (cell type enhanced, 76.6 nCPM)
- MRGPRX3 (MAS related GPR family member X3): (cell type enhanced, 2.0 nCPM)
- MYBL2: (cell type enhanced, 54.5 nCPM)
- MYH13: (cell type enhanced, 11.1 nCPM)
- NAA11: (cell type enhanced, 21.9 nCPM)
- NAE1: (cell type enhanced, 235.8 nCPM)
- NALF2: (cell type enhanced, 4.2 nCPM)
- NANOS3: (group enriched, 8.2 nCPM)
- NASP: (cell type enhanced, 600.2 nCPM)
- NCAPG: (cell type enhanced, 33.6 nCPM)
- NCAPH (non-SMC condensin I complex subunit H): (cell type enhanced, 33.0 nCPM)
- NDUFA7: (group enriched, 10.2 nCPM)
- NFRKB: (cell type enhanced, 85.9 nCPM)
- NLRP1: (cell type enhanced, 161.1 nCPM)
- NLRP4: (cell type enhanced, 4.7 nCPM)
- NME1: (cell type enhanced, 107.5 nCPM)
- NMUR1: (cell type enhanced, 5.2 nCPM)
- NOC3L: (cell type enhanced, 103.0 nCPM)
- NOP56: (cell type enhanced, 232.3 nCPM)
- NPB: (cell type enhanced, 28.1 nCPM)
- NPM3: (cell type enhanced, 106.3 nCPM)
- NUDT10 (nudix hydrolase 10): (cell type enhanced, 7.0 nCPM)
- NUDT11: (cell type enhanced, 12.4 nCPM)
- NUDT17: (cell type enhanced, 18.2 nCPM)
- NUF2: (cell type enhanced, 64.4 nCPM)
- NUP210L: (cell type enhanced, 56.0 nCPM)
- OCM: (cell type enhanced, 2.3 nCPM)
- OIP5: (cell type enhanced, 92.3 nCPM)
- OR10D3: (cell type enhanced, 1.4 nCPM)
- OR2T8: (cell type enhanced, 2.6 nCPM)
- OR3A2: (cell type enhanced, 29.8 nCPM)
- OR52E5: (cell type enhanced, 1.5 nCPM)
- OR8A1: (cell type enhanced, 2.5 nCPM)
- OR8G3: (cell type enhanced, 1.1 nCPM)
- OR9H1: (cell type enhanced, 1.2 nCPM)
- ORC6: (cell type enhanced, 91.2 nCPM)
- PAFAH1B3: (cell type enhanced, 258.1 nCPM)
- PAGE1: (group enriched, 203.5 nCPM)
- PAGE2: (group enriched, 177.7 nCPM)
- PAGE2B (PAGE family member 2B): (group enriched, 306.9 nCPM)
- PAGE5: (group enriched, 113.4 nCPM)
- PARP16: (cell type enhanced, 88.7 nCPM)
- PARP2: (cell type enhanced, 60.6 nCPM)
- PARPBP: (cell type enhanced, 54.4 nCPM)
- PARS2: (cell type enhanced, 16.0 nCPM)
- PASD1: (group enriched, 83.5 nCPM)
- PCDHB2: (cell type enhanced, 5.3 nCPM)
- PDCD2L: (cell type enhanced, 54.0 nCPM)
- PHF5A: (cell type enhanced, 106.0 nCPM)
- PIK3R3: (cell type enhanced, 26.0 nCPM)
- PIWIL2: (cell type enhanced, 49.8 nCPM)
- PKMYT1: (cell type enhanced, 32.7 nCPM)
- PLAC1: (cell type enhanced, 13.4 nCPM)
- PLD6: (cell type enhanced, 26.8 nCPM)
- PLEKHG4: (cell type enhanced, 25.1 nCPM)
- PLK1: (cell type enhanced, 29.9 nCPM)
- PNMA5: (cell type enhanced, 98.8 nCPM)
- PNMA6E: (group enriched, 21.9 nCPM)
- PNMA8A: (cell type enhanced, 34.1 nCPM)
- POC1A: (cell type enhanced, 30.0 nCPM)
- PODXL2: (cell type enhanced, 69.5 nCPM)
- POLD1: (cell type enhanced, 30.9 nCPM)
- POLE2: (cell type enhanced, 81.7 nCPM)
- POLR3G: (cell type enhanced, 45.7 nCPM)
- POLRMT: (cell type enhanced, 91.8 nCPM)
- POTEC: (cell type enhanced, 4.4 nCPM)
- POTED: (cell type enhanced, 1.2 nCPM)
- POTEF: (cell type enhanced, 16.5 nCPM)
- POU4F1: (cell type enhanced, 3.3 nCPM)
- PPIL1: (cell type enhanced, 68.8 nCPM)
- PPP4R3C: (group enriched, 10.2 nCPM)
- PRAME: (cell type enhanced, 41.1 nCPM)
- PRC1: (cell type enhanced, 57.5 nCPM)
- PRDM13: (cell type enhanced, 1.2 nCPM)
- PRIM1: (cell type enhanced, 83.7 nCPM)
- PRR19: (cell type enhanced, 29.3 nCPM)
- PRR20G: (group enriched, 59.0 nCPM)
- PRR23A: (cell type enhanced, 9.8 nCPM)
- PRR23B: (group enriched, 4.1 nCPM)
- PRR23C: (group enriched, 3.8 nCPM)
- PRSS21: (cell type enhanced, 136.7 nCPM)
- PRSS41: (group enriched, 78.8 nCPM)
- PSMC3IP: (cell type enhanced, 34.6 nCPM)
- PXT1: (cell type enhanced, 6.9 nCPM)
- RAD51: (cell type enhanced, 31.0 nCPM)
- RAD51AP1: (cell type enhanced, 41.4 nCPM)
- RAD54B: (cell type enhanced, 18.0 nCPM)
- RADIL: (cell type enhanced, 42.6 nCPM)
- RANBP1: (cell type enhanced, 594.9 nCPM)
- RBM44: (cell type enhanced, 68.3 nCPM)
- RBM46 (RNA binding motif protein 46): (group enriched, 117.8 nCPM)
- RBMXL3: (cell type enhanced, 15.8 nCPM)
- RBMY1E: (cell type enhanced, 1.4 nCPM)
- REC8: (cell type enhanced, 46.2 nCPM)
- RECQL4: (cell type enhanced, 22.0 nCPM)
- RHEBL1: (cell type enhanced, 10.5 nCPM)
- RHOXF1: (cell type enhanced, 150.9 nCPM)
- RHOXF2: (cell type enhanced, 1.4 nCPM)
- RIBC2: (cell type enhanced, 43.9 nCPM)
- RMI2: (cell type enhanced, 68.3 nCPM)
- RNASEH2A: (cell type enhanced, 7.1 nCPM)
- RNF17: (group enriched, 70.5 nCPM)
- RNF2: (cell type enhanced, 116.1 nCPM)
- RNF212: (cell type enhanced, 42.3 nCPM)
- RP9: (cell type enhanced, 67.5 nCPM)
- RPA2: (cell type enhanced, 183.3 nCPM)
- RPL39L: (cell type enhanced, 134.3 nCPM)
- RPP40: (cell type enhanced, 31.5 nCPM)
- RPS4Y2: (group enriched, 2.5 nCPM)
- RUMY3: (cell type enhanced, 4.6 nCPM)
- RUMY4: (cell type enhanced, 7.8 nCPM)
- SAGE1: (group enriched, 16.5 nCPM)
- SCML2: (cell type enhanced, 72.1 nCPM)
- SCN11A: (cell type enhanced, 38.9 nCPM)
- SGO1: (cell type enhanced, 50.6 nCPM)
- SGO2: (cell type enhanced, 80.0 nCPM)
- SHCBP1: (cell type enhanced, 30.4 nCPM)
- SHE: (cell type enhanced, 24.2 nCPM)
- SKA3: (cell type enhanced, 29.5 nCPM)
- SKOR2: (cell type enhanced, 6.5 nCPM)
- SLBP: (cell type enhanced, 382.6 nCPM)
- SLC15A5: (cell type enhanced, 5.8 nCPM)
- SLC25A14: (cell type enhanced, 46.5 nCPM)
- SLC25A31: (cell type enhanced, 22.2 nCPM)
- SLC35B2: (cell type enhanced, 70.2 nCPM)
- SLF1: (cell type enhanced, 169.7 nCPM)
- SMC1B: (group enriched, 511.1 nCPM)
- SMC3: (cell type enhanced, 703.6 nCPM)
- SMC4: (cell type enhanced, 307.3 nCPM)
- SNAI3: (cell type enhanced, 23.4 nCPM)
- SOHLH1: (cell type enhanced, 110.8 nCPM)
- SPC24: (cell type enhanced, 24.2 nCPM)
- SPDL1: (cell type enhanced, 91.8 nCPM)
- SPDYC: (cell type enhanced, 5.5 nCPM)
- SRSF12 (serine and arginine rich splicing factor 12): (cell type enhanced, 65.4 nCPM)
- SSX1: (group enriched, 20.6 nCPM)
- SSX3: (group enriched, 178.2 nCPM)
- SSX5: (group enriched, 4.3 nCPM)
- STK31: (cell type enhanced, 36.4 nCPM)
- STRA8: (cell type enhanced, 20.9 nCPM)
- SUPT20HL2: (cell type enhanced, 7.9 nCPM)
- SVBP: (cell type enhanced, 159.4 nCPM)
- SYCE1: (cell type enhanced, 136.9 nCPM)
- SYCE3 (synaptonemal complex central element protein 3): (cell type enhanced, 145.2 nCPM)
- SYCP3: (cell type enhanced, 192.8 nCPM)
- TAF12 (TATA-box binding protein associated factor 12): (cell type enhanced, 199.0 nCPM)
- TAF5: (cell type enhanced, 45.4 nCPM)
- TAL2: (cell type enhanced, 1.2 nCPM)
- TCHH: (cell type enhanced, 13.2 nCPM)
- TDRD1: (cell type enhanced, 37.5 nCPM)
- TDRD12: (cell type enhanced, 86.5 nCPM)
- TDRD15 (tudor domain containing 15): (cell type enhanced, 7.6 nCPM)
- TDRD9 (tudor domain containing 9): (cell type enhanced, 107.9 nCPM)
- TEDC2: (cell type enhanced, 49.5 nCPM)
- TENT5D: (cell type enhanced, 10.6 nCPM)
- TERT: (cell type enhanced, 11.8 nCPM)
- TEX11: (group enriched, 126.2 nCPM)
- TEX13C: (group enriched, 4.9 nCPM)
- TEX15: (cell type enhanced, 179.1 nCPM)
- TEX30: (cell type enhanced, 177.4 nCPM)
- TFDP3: (group enriched, 26.7 nCPM)
- THAP8: (cell type enhanced, 24.5 nCPM)
- TICRR (TOPBP1 interacting checkpoint and replication regulator): (cell type enhanced, 10.5 nCPM)
- TIMELESS: (cell type enhanced, 33.8 nCPM)
- TIMM10B: (cell type enhanced, 2.5 nCPM)
- TINF2: (cell type enhanced, 13.9 nCPM)
- TIPIN: (cell type enhanced, 78.0 nCPM)
- TKTL1 (transketolase like 1): (group enriched, 678.2 nCPM)
- TLX2: (cell type enhanced, 4.2 nCPM)
- TMCO6: (cell type enhanced, 21.4 nCPM)
- TMEM132E: (cell type enhanced, 5.4 nCPM)
- TMEM145: (cell type enhanced, 24.4 nCPM)
- TMEM17: (cell type enhanced, 21.5 nCPM)
- TMEM255B: (cell type enhanced, 20.4 nCPM)
- TMEM52 (transmembrane protein 52): (cell type enhanced, 41.2 nCPM)
- TMEM80: (cell type enhanced, 36.3 nCPM)
- TMSB15A: (cell type enhanced, 20.4 nCPM)
- TOP1MT: (cell type enhanced, 60.4 nCPM)
- TOP2A: (cell type enhanced, 211.0 nCPM)
- TOPAZ1: (group enriched, 76.3 nCPM)
- TPTE (transmembrane phosphatase with tensin homology): (cell type enhanced, 2.0 nCPM)
- TPTE2: (cell type enhanced, 25.1 nCPM)
- TPX2: (cell type enhanced, 71.5 nCPM)
- TRAIP: (cell type enhanced, 13.7 nCPM)
- TRAPPC4: (cell type enhanced, 38.6 nCPM)
- TRIM60: (cell type enhanced, 8.9 nCPM)
- TRIM71: (cell type enhanced, 18.7 nCPM)
- TRIML2: (cell type enhanced, 5.9 nCPM)
- TRIP13: (cell type enhanced, 65.5 nCPM)
- TRMT112: (cell type enhanced, 622.9 nCPM)
- TRMT6: (cell type enhanced, 114.8 nCPM)
- TSEN54: (cell type enhanced, 90.0 nCPM)
- TSPY10: (group enriched, 12.8 nCPM)
- TSPY2: (group enriched, 27.3 nCPM)
- TSPY3 (testis specific protein Y-linked 3): (group enriched, 6.6 nCPM)
- TSPY8: (cell type enhanced, 6.0 nCPM)
- TSPYL6: (cell type enhanced, 21.0 nCPM)
- TTK: (cell type enhanced, 45.7 nCPM)
- TTLL1: (cell type enhanced, 50.2 nCPM)
- TUBA3C: (cell type enhanced, 274.5 nCPM)
- TUBA3D: (group enriched, 258.2 nCPM)
- TUBA3E: (cell type enhanced, 147.8 nCPM)
- TUBB8B: (cell type enhanced, 39.8 nCPM)
- UBE2S (ubiquitin conjugating enzyme E2 S): (cell type enhanced, 213.4 nCPM)
- UBE2T: (cell type enhanced, 90.1 nCPM)
- UHRF1: (cell type enhanced, 24.4 nCPM)
- UNG: (cell type enhanced, 107.5 nCPM)
- USP1: (cell type enhanced, 211.5 nCPM)
- USP26: (cell type enhanced, 19.9 nCPM)
- USP29: (cell type enhanced, 3.1 nCPM)
- USP6: (cell type enhanced, 18.8 nCPM)
- UTF1: (cell type enhanced, 8.4 nCPM)
- VCX: (group enriched, 767.2 nCPM)
- VCX2: (group enriched, 212.9 nCPM)
- VCX3A (variable charge X-linked 3A): (cell type enhanced, 179.3 nCPM)
- VCX3B: (cell type enhanced, 181.7 nCPM)
- VRK1 (VRK serine/threonine kinase 1): (cell type enhanced, 152.4 nCPM)
- VRTN: (cell type enhanced, 3.2 nCPM)
- WDHD1: (cell type enhanced, 87.5 nCPM)
- WDR3: (cell type enhanced, 74.7 nCPM)
- WDR62: (cell type enhanced, 40.1 nCPM)
- WDR76: (cell type enhanced, 55.0 nCPM)
- WDR90: (cell type enhanced, 32.7 nCPM)
- WNT1 (Wnt family member 1): (cell type enhanced, 1.6 nCPM)
- XAGE1B: (cell type enhanced, 2.0 nCPM)
- XAGE5: (group enriched, 15.5 nCPM)
- XRCC2: (cell type enhanced, 21.5 nCPM)
- ZBTB39: (cell type enhanced, 20.8 nCPM)
- ZFP69B: (cell type enhanced, 8.1 nCPM)
- ZGLP1: (cell type enhanced, 19.0 nCPM)
- ZIM2: (cell type enhanced, 40.9 nCPM)
- ZIM3: (cell type enhanced, 2.1 nCPM)
- ZNF200: (cell type enhanced, 38.8 nCPM)
- ZNF280B: (cell type enhanced, 16.5 nCPM)
- ZNF280C: (cell type enhanced, 64.1 nCPM)
- ZNF296: (cell type enhanced, 24.2 nCPM)
- ZNF492 (zinc finger protein 492): (cell type enhanced, 18.6 nCPM)
- ZNF534: (cell type enhanced, 22.0 nCPM)
- ZNF541: (cell type enhanced, 43.8 nCPM)
- ZNF544: (cell type enhanced, 12.4 nCPM)
- ZNF560: (cell type enhanced, 18.3 nCPM)
- ZNF578: (cell type enhanced, 22.3 nCPM)
- ZNF648: (cell type enhanced, 1.2 nCPM)
- ZNF716: (group enriched, 9.4 nCPM)
- ZNF722: (cell type enhanced, 17.0 nCPM)
- ZNF723: (cell type enhanced, 12.4 nCPM)
- ZNF724: (cell type enhanced, 9.2 nCPM)
- ZNF728: (cell type enhanced, 10.6 nCPM)
- ZNF729: (cell type enhanced, 7.4 nCPM)
- ZNF732: (cell type enhanced, 23.5 nCPM)
- ZNF879: (cell type enhanced, 14.4 nCPM)
- ZNF99: (cell type enhanced, 7.4 nCPM)
- ZSCAN5B (zinc finger and SCAN domain containing 5B): (group enriched, 7.8 nCPM)
- ZWILCH: (cell type enhanced, 64.0 nCPM)
- ZWINT (ZW10 interacting kinetochore protein): (cell type enhanced, 103.4 nCPM)
- ZYG11A: (cell type enhanced, 37.2 nCPM)

Gene class: Elevated expression in Differentiating spermatogonia (cell type)
